formation of animal organ boundary
Drosophila melanogaster, Gene Ontology annotations

The regionalization process that specifies animal organ primordium boundaries resulting in a restriction of organogenesis to a limited spatial domain and keeping the organ separate from surrounding tissues.

Identifier: GO:0010160
Synonyms: organ boundary specification
Parent terms: is a regionalization; is a formation of anatomical boundary; part of animal organ formation
Child terms with annotated genes: salivary gland boundary specification (11); sensory organ boundary specification (27)
Aspect: biological process
Evidence codes: IEA electronic annotation

Genes annotated directly (2):
- N (Notch): involved in, IEA
- sli (slit): involved in, IEA

Further genes annotated to more specific terms (36):
fra, sens, CtBP, B-H2, fz, klu, Scr, BobA, ato, amos, robo2, Cul5, cato, Tom, dally, H, BthD, E(spl)m8-HLH, lz, Rab11, robo1, numb, uif, B-H1, Su(H),
chm, neur, mew, l(2)gl, mir-9a, NetB, unc-5, exd, hth, phyl, nuf
